# opa1

Organism: Homo sapiens
Source: Harmonizome dataset GeneRIF Biological Term Annotations
Set type: biological term
Association: gene-biological term associations from literature-supported statements describing functions of genes
Measurement: association by literature curation

optic atrophy 1 (autosomal dominant). This gene product is a nuclear-encoded mitochondrial protein with similarity to dynamin-related GTPases. It is a component of the mitochondrial network. Mutations in this gene have been associated with optic atrophy type 1, which is a dominantly inherited optic neuropathy resulting in progressive loss of visual acuity, leading in many cases to legal blindness. Multiple transcript variants encoding different isoforms have been found for this gene. [provided by RefSeq, Mar 2009] (NCBI Entrez Gene Database, 4976)

Genes (10):
HIGD1A, DNM1L, FIS1, MFN1, OMA1, BNIP3, OPA3, MFN2, PRELID1, OPA1
